# PD233284

Organism: Homo sapiens
Source: Probes & Drugs

Targets (11):
- ALDH1A1 (aldehyde dehydrogenase 1 family member A1): biochemical pActivity 4.9
- GAA (alpha glucosidase): biochemical pActivity 4.4
- HTT (huntingtin): biochemical pActivity 4.6
- KMT2A (lysine methyltransferase 2A): biochemical pActivity 4.45
- L3MBTL1 (L3MBTL histone methyl-lysine binding protein 1): biochemical pActivity 4.85
- LMNA (lamin A/C): biochemical pActivity 4.45
- MAPT (microtubule associated protein tau): biochemical pActivity 4.4
- MEN1 (menin 1): biochemical pActivity 4.45
- NPSR1 (neuropeptide S receptor 1): biochemical pActivity 4.9
- RORC (RAR related orphan receptor C): biochemical pActivity 4.7
- TSHR (thyroid stimulating hormone receptor): biochemical pActivity 5.3
